# positive regulation of receptor-mediated endocytosis

Organism: Xenopus laevis
Source: Gene Ontology annotations
Aspect: biological process
Evidence codes: IEA electronic annotation

Any process that activates or increases the frequency, rate or extent of receptor mediated endocytosis, the uptake of external materials by cells, utilizing receptors to ensure specificity of transport.

Genes annotated directly (1):
- hip1.L (huntingtin interacting protein 1 L homeolog): acts upstream of or within, IEA

Further genes annotated to more specific terms (2):
fmr1.L, fmr1.S

Identifier: GO:0048260
Synonyms: positive regulation of receptor mediated endocytosis; up regulation of receptor mediated endocytosis; up-regulation of receptor mediated endocytosis; upregulation of receptor mediated endocytosis
Parent terms: is a positive regulation of endocytosis; is a regulation of receptor-mediated endocytosis
Regulates: positively regulates receptor-mediated endocytosis
Child terms with annotated genes: positive regulation of receptor internalization (2)
